GO term: transcription by RNA polymerase I
Species: Candida dubliniensis CD36
Database: Gene Ontology annotations
Description: The synthesis of RNA from a DNA template by RNA polymerase I (RNAP I), originating at an RNAP I promoter.
Identifier: GO:0006360
Synonyms: transcription from Pol I promoter; transcription from RNA polymerase I promoter
Parent terms: is a DNA-templated transcription
Child terms with annotated genes: transcription initiation at RNA polymerase I promoter (4)
Aspect: biological process
Evidence codes: IEA electronic annotation

Genes annotated directly (2):
- CD36_29650 (uncharacterized protein): acts upstream of or within, IEA
- RPA34 (DNA-directed RNA polymerase I subunit): acts upstream of or within, IEA

Further genes annotated to more specific terms (4):
- CD36_17420 (uncharacterized protein)
- CD36_26930 (DNA-directed RNA polymerase I subunit)
- RRN11 (Rrn11p)
- TBP1 (TATA-binding protein)
